# Acquired partial lipodystrophy

Organism: Homo sapiens
Source: Orphanet rare diseases and associated genes

A rare acquired lipodystrophy characterized by bilateral, symmetrical lipoatrophy of the upper body (face, neck, arms, thorax and sometimes upper abdomen) with sparing of the lower extremities and cephalothoracic progression. The disease may be associated with low serum levels of C3 and presence of C3-nephritic factor.

Associated genes (1):
- LMNB2 (lamin B2): major susceptibility factor, PMID:16826530

Identifier: ORPHA:79087
Parent terms: is a Acquired lipodystrophy
